Transcription factor: ZNF461 (zinc finger protein 461)
Species: Homo sapiens
Database: ChEA3, GTEx co-expression library
Content: the 300 genes whose expression follows the factor's most closely across GTEx samples

Co-expressed genes (300):
ZNF382, POLR3F, ZFP30, ZNF286B, ZNF420, ZNF549, ZNF566, RPAP2, SCN2A, ALS2, ADAM22, ZNF30, USP45, ZIC3, CCDC175, ZNF568, ZBTB41, CLVS2, SLC35F4, CAMK4, ZNF510, PGBD1, PPFIA4, SRRM4, KCND2,
STXBP5L, GPR137C, ENO2, PCDHGC4, RBFOX2, SLC24A5, NRXN3, WAC, GNPDA2, GRIK2, MTCL1, PAX6, ADAM20P1, PKD1, PRRT2, STRC, LINC00304, ZIC2, ZFP82, ZIK1, ZIC5, SPIN3, SRRM3, LINC02693, TFAP2E,
KCNK9, MICAL2, CNPY1, RUNX1T1, RUFY2, NPTX1, PAK5, GPALPP1, ZIC4, GRM1, VN1R1, KCNC1, SYT2, GABRA6, TMEM178A, ETV1, MYT1, ZFP37, CACNA1A, ZNF337, GARNL3, FSTL5, DIRAS2, EN2, CRTAM,
MTCL2, CALN1, TMEM145, ZNF521, LINC01772, ZNF585A, CHN2, ZNF519, BARHL2, VSX1, UBAP1L, ZNF702P, C2CD5, TIAM1, TRIM9, OIP5-AS1, MICU3, SYT4, TRIM67, XKR7, CDH18, AKAIN1, ZNF175, KIAA0087, PCLO,
PSD3, ZNF596, WSCD2, KCNA1, SH3GL2, MAB21L1, MMP24, MAP1B, ZNF721, SKOR1, TRIM3, MIR124-1HG, CA10, UNC80, SPTBN4, ZNF285, RIT2, NEUROD1, KCTD2, RBFOX3, EID2B, NREP, UNCX, SHF, PAXIP1,
GABRD, SLC8A2, STARD4-AS1, ICA1L, TMC2, ZNF781, LINC02054, STXBP1, ANKRD13C, TAS2R4, ZBTB18, SLC12A5, MTBP, CNKSR2, PWAR6, CACNB4, CEP295, CROCCP3, C20orf203, TMEM266, CAMKK2, MEGF11, CACNG2, CBLN1, SHISA8,
SPOCK1, MDGA1, TMEM151B, KLHL3, NMNAT2, ZIC1, C20orf204, FGF17, RNF112, AMER3, CERS5, ZNF569, ABCG4, GACAT2, NRXN2, NBEA, HACE1, PTCHD1, GPR158, KPNA5, ANK3, PTPRR, ADAM11, CLK4, RGS17,
PSIP1, PCDHA8, PHEX-AS1, SLC6A7, AJM1, NDRG3, HECTD4, MAP3K12, ZNF583, ZNF547, ZNF614, SNAP25, ZNF112, RELN, BARHL1, HTR5A, ZNF470, SRGAP3, GRM4, TAS2R14, CADM3, PPIP5K1, PCDHA5, TUBB4A, DNM1L,
ZNF25, RAPGEF6, CELSR3, GLCE, OR1F1, KCNJ3, MAGEE2, DISP2, RBFADN, LRRC74BNL, NCR3LG1, TRIM46, TLX3, BBS7, KLC2, TMEM132E, ZNF540, PURG, CAPRIN2, ZNF484, SYNE1, RIMS1, GABRB2, GRIA4, TUBGCP4,
ZFYVE28, KCTD8, CACNA1B, OBI1, NEUROD2, ORC4, PRR35, PARP2, LUC7L3, KMT2A, CBLN3, L1CAM, GALNT13, LIN52, OTX2, PLK5, ZNF528, SYNGR1, GRIN2C, MADD, SLC26A10P, ZNF793, MAST1, CDH22, CCNP,
GRAMD1B, ADD2, SCN8A, PDE6C, OPCML, IGLON5, ELAVL3, ZNF286A, SPTAN1, ATP6V1G2, KIAA0513, B4GALNT1, GLMN, CFL1P1, CLASP2, VWC2, ZNF329, TENM1, SKI, KCTD6, DAB2IP, PIK3C3, ZNF441, ZNF529, MAPK8IP3,
DGCR5, ARMC8, CKMT1B, ZCCHC18, ARHGAP21, ARHGEF33, SNAP91, FAM241B, CARMIL3, ZNF157, ZFP2, ATP2B2, FGF9, HNRNPA1L2, VPS45, VAX2, GALNT9, TRAPPC6B, MBD5, ZNF790-AS1, LINC02060, ZNF534, BRICD5, USP32P2, LZTS3
